Organism: Homo sapiens
Source: ChEA3 tissue library, colon
Content: genes co-expressed with the factor in samples of this tissue

Co-expressed genes (300):
S1PR1, GIMAP8, GIMAP5, GIMAP6, MFNG, SH2D3C, PRKCH, GIMAP4, ARAP3, TGFB1, TM6SF1, SIRPA, PECAM1, GRAP, GNAI2, PPM1F, DYSF, HHEX, SEC14L1, PPP1R16B, CSGALNACT1, FES, NHSL2, GMFG, PTPRE,
GIMAP1-GIMAP5, GIPC3, GIMAP7, NRROS, PREX1, PPP1R18, IQSEC1, GNG11, CARD8, GRAPL, CLEC2B, APOL3, TGFBR2, RCSD1, MSN, NFATC1, TAL1, LRRC8C, ERG, CDH5, MAP3K3, EXOC3L1, FMNL3, ECSCR, SCARF1,
MYCT1, FERMT3, CASP4, LDB2, ITGB3, TIE1, RHOJ, ICAM2, CMTM3, KDR, TM4SF18, RCBTB2, CALCRL, PACS1, CARD6, LYL1, ARHGEF15, PLXND1, LAMP3, TCF4, EFEMP1, SNCA, INKA1, BMX, GAB3,
DIPK2B, HDAC7, MEF2C, FLT4, FGD5, ARHGAP25, ETS1, ZNF521, SH3TC1, GYPC, FLOT2, LRRC70, TMEM140, ROBO4, RIPOR1, NID1, IFI16, PLEKHO2, CAVIN2, CASP12, ANKRD55, AFAP1L1, WIPF1, BMP6, PDE2A,
TBX1, HCLS1, ITPRIP, CYRIA, RASIP1, STK10, BCL6B, NECAP2, ANGPT2, PEAR1, RAC2, RPS6KA2, TLR4, COL4A2, TSPAN14, ADGRL4, INPP5D, KLHL4, RP11-686D22.3, CEACAM21, GPRC5B, TSPAN18, KCTD12, ZNF467, ARHGDIB,
RP11-693N9.2, TECPR1, RPL13AP5, LIMD2, LMO2, PIEZO2, TDRD10, STAT5A, THEMIS2, TRPV2, RASSF2, ESM1, WWC3, TMEM235, GIT2, THSD1, MSL3, MOB3A, LAPTM5, PCDH12, SLC44A2, GBGT1, LRRC32, SNRK, ABCA4,
HCRTR1, IFITM2, RASA3, NAGK, FBXL7, COL4A1, GIMAP2, PLSCR4, TMEM204, IL16, ZNF362, ADGRF5, IPCEF1, ARHGEF6, STX11, PRCP, RELN, P4HA3, TEK, IFFO1, FYN, LY96, ENG, GLIPR2, WAS,
EPAS1, MMRN1, RGL2, GPSM3, RASSF5, GNGT2, DUSP22, FAM78A, VIM, QKI, SHE, IL6ST, PDPN, ARHGAP31, TMEM88, PODXL, CALHM2, SPHK1, AC112198.1, SNX20, MRTFA, OTOF, SH2B3, CD93, LRRC4,
SIPA1, GJA1, RASAL3, TNFRSF10C, CYB5R3, RHBDF2, ART4, SLA, RIN3, NUMB, PARVG, ANXA2R, VWFP1, NLRP1, RANBP10, DOK3, HYAL2, SWAP70, ITGB2, VWF, LST1, RGS19, LSP1, PPM1M, EXOC6,
ZYX, ADCY4, GRAP2, NCF4, SPI1, SPOCK2, CETP, SELPLG, TIPE2, ARHGAP9, GAPT, DUX4L50, DPEP2, CDH13, LYN, BIN2, FCHSD2, CCM2, APBB1IP, RGS3, SRGN, SLC30A3, SMAP2, PDGFB, GMIP,
FYB1, ARHGAP30, MYO1G, WARS1, RP11-51F16.8, CORO7, HLA-E, HLX, SHKBP1, SEPTIN5, EGFL7, NRG3, CYP2AC1P, BEND3P2, RGS14, EVL, LAMA4, PTPN6, MRGPRX4, DOK2, YPEL3, RENBP, TMEM109, PTPRC, HECW2,
PIK3CD, PSTPIP1, TSC22D4, PKHD1L1, HMGN2P15, FKBP15, ECE1, MAP4K2, CYTH4, CD34, KCNIP1, PML, CD37, FCMR, CD38, GPIHBP1, ELMO1, CORO1A, ALOX5, RHOG, POU2F2, LRRC25, EMCN, HHIP, CD53

Transcription factor: FLI1 (Fli-1 proto-oncogene, ETS transcription factor)
